# TG(24:0/20:3n6/20:2n6)

Organism: Homo sapiens
Source: Harmonizome dataset HMDB Metabolites of Enzymes
Set type: metabolite
Association: protein-metabolite associations by manual literature curation
Measurement: association by literature curation

Genes (34):
APOA1, APOA4, APOA5, APOB, APOC3, APOE, CD36, CEL, CES1, CETP, CPT1A, CPT1B, CPT2, DGAT1, DGAT2, LIPA, LIPC, LIPE, LIPF, LIPG, LPL, MGLL, MOGAT1, MOGAT2, MOGAT3,
MTTP, P4HB, PLB1, PNLIP, PNLIPRP1, PNLIPRP2, PNPLA3, PNPLA4, SLC27A1

Link: http://www.hmdb.ca/metabolites/HMDB47448
